# autosomal dominant hyper-IgE syndrome 1 with recurrent infections

Organism: Homo sapiens
Source: Alliance of Genome Resources disease annotations
Evidence codes: IAGP association of genotype and phenotype; IEA electronic annotation

A hyper IgE syndrome that has material basis in heterozygous mutation in the STAT3 gene on chromosome 17q21.

Associated genes (1):
- STAT3 (signal transducer and activator of transcription 3): implicated via orthology, IEA based on Stat3 (Mmu) | implicated, IAGP PMID:17676033; IAGP

Shown not to apply (1):
- IL4R (interleukin 4 receptor): not implicated, IAGP PMID:9537881

Identifier: DOID:3261
Synonyms: autosomal dominant HIES; Buckley syndrome; HIES1; hyper IgE recurrent infection syndrome 1; hyper-IgE recurrent infection syndrome 1, autosomal dominant; hyper-IgE recurrent infection syndrome, autosomal dominant
Parent terms: is a autosomal dominant disease; is a hyper IgE syndrome
